ZNF485 (zinc finger protein 485)
Homo sapiens, ChEA3 tissue library, urinary

Content: genes co-expressed with the factor in samples of this tissue

Co-expressed genes (300):
SAMD13, ATP5PD, DNM1P47, FBXO9, PRMT7, RAB37, RP11-1021N1.1, CTD-2369P2.10, GOLGA2P9, ATP7B, PLA2G10, HS3ST2, ZMAT5, ARGFXP1, CTB-159G17.4, NDRG3, ZNF624, RARRES2P10, H4C16, ASAH2B, MRPL20, CD6, OSBPL10, FBXO46, PHLDB3,
EIF1AD, AP3B2, EML2, KIAA0586, VN1R33P, RP11-177B4.1, NOBOX, AC005086.3, ODAD1, MICOS10-NBL1, CNN2P7, RP11-161P17.2, NOX5, RP11-241F15.5, MICA, NRSN1, SPATA31E3P, GPR137C, ZNF500, BMP8B, UAP1L1, DACT3, C16orf54, H4C5, RP11-419L9.1,
RP11-62L10.1, ABCD1P2, H4C2, NUGGC, RGS9, KATNIP, CCDC134, TARS2P1, REXO1L2P, EFCAB12, COX5BP8, RP11-498M14.2, ADAMTS17, RP11-955H22.4, H4C8, SLC1A6, POU3F2, DUX4L25, CCDC71, H4C11, SPCS1, RAC1P6, RP11-147B8.4, KRT17P2, PRIM2,
RP11-1109M24.12, CST13P, DUX4L26, SLC29A4P2, ITGA7, DUX4L33, KRTAP10-7, KRTAP4-5, TOR3A, MTCYBP1, CDYL, ZSWIM1, KLF18, GEMIN2, DUX4L18, DUX4L16, RP13-379L11.3, RP11-163O19.1, BLTP3A, IL27RA, AC007064.29, STMN1P2, H4C3, H2AC21, OR8J1,
SMIM1, AC010141.4, ANAPC2, ZNF85, GRAMD4P1, PRKAG1, HSPB9, MAS1LP2, DUX4L19, KAT8, SAPCD2P2, FAM166AP6, TSPY11P, BANP, INMT, KRTAP21-4P, AC007322.3, CTC-360J11.7, ZNF736P3Y, PLEKHG6, RP11-135M8__A.1, AC004076.9, RP11-434H6.2, CU104787.1, IGHV3-30-2,
RP11-321E2.2, KRTAP2-5P, NMNAT1, TRBV1, AP000567.27, OR10N1P, RP1-172I22.1, EEF1AKMT1, SLC38A9, RP11-19H6.1, FAM185A, H4C1, GUSBP9, IRX1P1, ARHGAP23P1, RP11-368M16.10, PPP1R26P5, IGKV2D-23, AKR1E2, RP11-467I20.5, RP11-1415C14.4, RP11-548K12.5, CLUHP8, ARHGAP10, OR6N1,
ICA1L, CHEK2P2, CT476828.20, OR4M1, H4C14, RP11-497H16.7, DUX4L45, IFNL4, TNPO3, LELP1, SLC30A4, DUX4L4, ABHD17AP7, CLUHP11, CCER1, TASP1, MARCKSL1P2, ACTR3BP1, SLC28A2, RP11-1166P10.6, RARRES2P6, MCF2L2, RP5-1121H13.1, H2BC4, RARRES2P9,
ARGFX, MZB1, STMP1, UBE2E1, CH507-154B10.3, RP11-32B5.5, RP11-24P24.1, H4C4, OR5G5P, AC009947.2, RP11-313P13.4, CT476828.21, CT476828.5, RP11-432M8.5, RP1-85D24.2, EVX2, ZIC5, CRPPA, CAMK2G, EXOSC1, ZFPM2, RP11-321E2.12, ABHD17AP9, AC104057.1, RP11-250H24.2,
OR4K14, CACNA1G, MARK4, RELL1, PHLPP1, FTLP13, RP11-583F24.3, TSPY13P, KCNN2, RP11-359P18.5, COL8A2, CXXC4, ORMDL3, UBXN7, RP11-392L5.2, DUSP29, HMGA1P7, AC079355.1, GSX1, NEFHP1, H2BC8, LL22NC03-22A12.9, RP4-717M23.2, PRAMEF22, AC004987.10,
CDC27P1, RP11-22N12.2, H1-3, SLC25A1P4, LINC02914, DUX4L17, H4C6, RP11-432M8.20, MARK2P13, PMS2P3, CTD-2230M5.3, DRD5P2, RP11-98J23.2, SAPCD2P1, FOXB2, CTD-2522B17.8, DUX4L35, RP11-347C12.3, PTPN22, AKIP1, FBXW7, HMOX2, RP11-822E23.6, DISP2, YY1AP1,
UIMC1, FCHO2, MED15P7, SERAC1, CBX1P5, HM190170.1, STK39, CTB-118P15.3, FANCL, RP13-279N23.2, H2BC9, OR5M8, FAM47B, CFD, EPHB4, SH3GL1P1, POLR3KP2, OR10K1, IFT43, CCDC60, VN1R70P, RP11-435I3.1, SFMBT2, FXNP1, SNX18P2,
OR4A9P, KRTCAP2, FOXF2, FGGY, TSPY25P, ZNF609, C1QL1P1, RHOG, CTD-2547E10.3, RP11-109F19.1, RP11-776A13.4, TAS2R16, OR4K5, ROCK1P1, ANHX, TPTE2P5, GRAMD4P2, FAM185BP, H3C1, EXOC6B, TMCC1, AC138035.3, RP11-763B22.7, DPY19L1P2, OR4A19P
